Organism: Homo sapiens
Source: ChEA3 tissue library, circulatory
Content: genes co-expressed with the factor in samples of this tissue

Co-expressed genes (300):
KRT18P37, RP11-744K17.8, RP3-455H14.1, ACSBG2, MDGA2, NLRP13, PKD1L3, KRT18P7, GLULP6, SEPTIN14P1, TBC1D26, COX6A1P3, MED28P8, AC009263.2, HNRNPDLP2, DSG4, RP11-429P7.1, AP000593.5, SPAG11A, RP11-321L2.3, OR4F4, RP11-170L3.7, OR4F5, SDAD1P3, NDUFAF4P2,
ARL2BPP6, SEPTIN14P24, AP000275.64, AC011998.2, FDPSP3, RP11-359P18.1, RP11-812E19.5, OR5AZ1P, RP11-552J9.9, RP11-486M3.2, OR4F17, XXBAC-BPGBPG24O18.1, OXT, OR11K2P, THAP12P5, CTC-523E23.10, HMGN2P19, RPL23AP29, DNAJA1P1, ABCD1P2, RBISP1, SUMO2P20, IGHV3-16, RP11-809H16.3, CTB-1144G6.5,
MTND2P31, OSTCP6, CELA3A, HNRNPA1P73, RP11-142C4.4, HMGB1P42, NPM1P28, HMGB1P26, PAICSP3, RP11-90E9.1, C4orf50, RP11-84C10.1, SDAD1P2, DUTP1, RNASEH1P2, USP8P1, SEPTIN7P4, RP11-1084J3.1, CYP51A1P1, RP11-560B16.5, RPS7P13, HMGB1P48, GRM5, ATP6V0E1P2, SORCS3,
ERHP1, CTD-2666L21.1, RPL23AP85, AKAP17BP, RP11-156F23.2, C12orf56, AC073465.1, SLC25A5P4, AD000091.3, AC092573.2, SEPTIN7P5, RP11-400K9.2, RP11-77G22.2, RPF2P1, TUBAP4, HMGN2P6, C14orf39, THAP9, RP11-144O23.8, RP11-42O15.2, TMPRSS15, TPTE, MED15P7, LILRP1, CTD-3145H4.1,
UBE2NP1, HAUS1P2, AP1B1P1, RP11-760D2.13, EIF4EP5, SLC6A2, RP5-837M10.1, RP11-213G2.5, NANOGNB, RP11-665C16.1, RP11-573G6.2, RP11-477G18.2, RPL21P71, RP11-500M8.6, DCAF13P1, ATP5MGP3, RP11-136I13.1, RPS3AP14, RPLP0P7, RPS3AP32, RP11-449L13.2, MAGOH3P, RP11-1018J11.1, UBA52P3, ZP2,
RPL13AP17, OSTCP2, RP11-522B15.6, GNG5B, RP11-697N18.2, RP11-1166P10.6, TPTE2, SPCS2P3, GPX6, RBMS2P1, CTD-3131K8.1, AF196972.4, RPL26P30, RP11-417L14.1, RP11-379B18.1, RP11-1021N1.1, CH17-39B16.1, RP11-384C12.1, TRIM60P14, RP11-51L5.3, RP11-382N13.3, CLCN3P1, RPS7P5, RP13-926M18.1, RP11-448N11.2,
RP11-83M16.3, DENND10P1, RPL5P33, RPL7P56, PSMD12P1, RAB41, AC108039.1, CD46P1, ERICH6, ATP8A2P3, ST13P12, POU5F1P5, GLRXP3, PSMD8P1, RP11-651P23.2, RPL7P24, ST13P21, GAPDHP76, GLRX3P2, RP1-309K20.6, VPS26AP1, RP4-764D2.1, RP11-56B16.2, GLRA2, CNOT7P1,
CTD-2161E19.1, RPL18AP7, RP11-254G11.1, NPM1P45, RP11-278C7.1, CTC-512J14.5, RPL36P16, RPS26P6, GAPDHP31, RP11-477G18.1, RP11-456J20.1, BCAP31P1, H2AZP3, SNRPCP3, HNRNPA1P58, RP11-407P15.1, TPT1P14, ATP5MC2P1, RP11-1012A1.4, RP3-406A7.3, VDAC1P11, RP11-333A23.1, RPL3P12, ALDOAP1, RP11-114F3.2,
RP11-195B21.3, SNX6P1, SLC25A5P5, EEF1GP4, DCAF13P3, SUCLA2P1, YWHAZP5, CLIC1P1, RP5-878I13.1, AC105402.2, RP11-669B18.1, SLC25A5P8, RRM2P3, HNRNPKP2, SUMO1P4, CFL1P6, ST13P11, ST13P10, RP11-173E2.1, RP11-201K10.3, GRAMD4P7, ACTG1P20, TSPAN1, RP11-766H1.1, CTD-2410N18.1,
PPIAP19, RPL21P110, SYF2P2, AP000654.5, MYL6P3, PSAT1P1, HSPA8P7, CLDN22, RPL13AP23, PRMT8, ANKFN1, TUBBP6, PSMC1P11, RP11-1036F1.1, LYPLA1P3, NECTIN4, WSCD2, RPS23P1, RP11-123M21.2, GYG1P1, RP11-198M15.1, GYG1P3, KLF17, GAPDHP24, RPL26P37,
RP11-1072C15.1, RPS7P15, AC010547.9, RPL21P111, RPL7P22, RP11-447H19.1, YWHAZP4, CTA-313A17.3, EEF1E1P1, PHKA1P1, RP11-152C15.1, SHLD2P3, TUBBP2, CACNG2, MYOZ3, RPS3P7, SYT10, FABP5P2, RP11-318A15.7, HNRNPA1P32, RP11-681N23.1, AP000866.1, CTD-2158P22.4, C16orf82, GAPDHP32,
NPM1P31, RP13-228J13.5, AC097523.1, HSP90AB6P, RHOQP2, KIF4B, MMP13, CTC-454I21.3, ATP5MC2P4, AC002056.3, EEF1A1P42, SINHCAFP1, RP11-481K9.4, RP11-759L5.2, XAGE5, RP11-163G10.2, FDPSP1, RP4-725G10.3, GPR75-ASB3, ST13P5, RP11-760D2.7, VDAC1P2, GBA1LP, RP3-522P13.1, KRT18P28

Transcription factor: ZNF214 (zinc finger protein 214)
